# Abnormal Type IV Hypersensitivity Reaction MP:0002534

Organism: Mus musculus
Source: Enrichr library MGI Mammalian Phenotype Level 4 2024
Set type: genes associated with a phenotype
Resource: http://www.informatics.jax.org/

Genes (9):
Mst1r Il10 Gadd45g Laptm5 Sele Ifng Cd207 Il20 Sell
